Organism: Rattus norvegicus
Source: miEAA, GO Annotations indirect mature

microRNAs (2):
- rno-miR-451-5p
- rno-miR-144-3p

microRNA set: mRNA splice site selection (GO:0006376)
